# PGR (progesterone receptor)

Organism: Homo sapiens
Source: ChEA3 tissue library, prostate
Content: genes co-expressed with the factor in samples of this tissue

Co-expressed genes (300):
SLC8A1, RORA, PPP1R12B, SORBS1, PBX1, NHSL2, MEIS1, ITGA1, PREX2, SCN7A, RUNX1T1, GOLGA8N, PDE5A, VSTM4, LPP, STARD9, TPM1, TCF4, ZBTB20, DMD, SYNPO2, FAT4, ZEB1, PIEZO2, SYNE1,
IRAG1, CACNA1C, MYOCD, GPM6B, CPED1, RBMS3, SETBP1, ZEB2, NFIA, LDLRAD4, IGF1, N4BP2L2, TRPC4, BNC2, ZNF483, FBN1, AKAP13, PARVA, PCSK7, COL14A1, MYLK, SVIL, ABCA8, CSPG4P12, ABCA6,
ATRNL1, ARID1B, FAT3, PLEKHA5, CARINH, DACH1, DIXDC1, LRRC37A3, MYO9A, CSRP1, REV3L, WNT2B, TTBK2, LDB3, GPRASP1, SRD5A2, ARMCX4, RP11-9J18.1, NFASC, CCDC80, GPATCH2L, CNTN1, PLXDC2, LRCH1, RP11-33B1.1,
ENTPD1, FOXN3, TACC1, HHIP, ZNF280D, MRTFB, MSRB3, MAGI2, MAP1A, COL4A3, ACACB, C1QTNF7, TSHZ2, ACSS3, CACNB2, DACT1, C3orf70, ITIH5, CGNL1, MACF1, DIP2C-AS1, TNS1, UBAP1L, MAML2, AGO3,
MPV17L, LRRK2, SMG1P1, CFLAR, SLC2A3, PLA2R1, ADRA1A, NPIPB4, MYH11, PHC3, COL4A4, ESR1, PHLDB1, CHD9, CRISPLD2, RRN3P1, IRAK3, BMP2KL, TIAM2, ANKRD44, TRIM13, PRRX1, RGS5, SMAD2, EEF2K,
DDX3P1, HLF, FMNL3, EYA4, ARL17B, ATF7IP, ADAM22, GALNT16, TPCN2, PZP, ITGA9, CATSPER2, CLEC2D, SYTL4, KLF12, CIITA, DIO2, ADGRD1, MDM4, MTMR10, ZNF891, FILIP1L, ITGA11, FAM153B, ACOT11,
FOXO1, DAAM2, GPR183, DTWD1, PRICKLE2, RYR3, ABI2, SMG1, NTRK3, NKD1, AOPEP, FBXL20, BAZ2B, EFCAB13, PRKCB, PALLD, BRD7P4, ZFP14, ATXN1, ZNF154, BCL2, MED28, AC073333.1, BBIP1, HLA-DQA1,
MBD5, STARD13, ZNF333, NOTCH2NLA, SYNE3, TRANK1, VPS13C, ITGA8, ADAMTS5, HMCN1, TTC23, SBF2, SULF1, INO80D, LRCH3, DET1, CD302, PCDH10, POLR1HASP, ADAM28, BMS1P1, FRMD4A, HOOK3, LAMA2, GFRA1,
HERC1, HIF3A, KMT2A, SOX5, ALDH1A2, GTF2IRD2, TIMP3, RBPMS, DMAC2L, LARGE1, SORBS2, KCNN3, DNM1P51, AL136097.1, LRP2BP, SSC5D, IL16, NRIP2, MACROD2, WFDC1, EYA1, RASGRP1, INTS6, LRP6, SYNM,
MPDZ, MEF2A, LAMA4, TET1, TRIM56, TNRC6A, HIC1, ABCA9, IL10RA, EDNRA, CLMN, CCND2, DENND2B, TAS2R30, UHRF2P1, LRFN5, NBEA, KCNMB1, RP11-347C12.1, RNF180, ATXN3, MPPED2, LHFPL6, PEAK1, UACA,
EPC1, ZNF493, CAMK4, CEP68, ICA1L, TNRC6B, FARP1, PARP8, DDR2, PTGIS, POU5F2, SMAD4, ATM, PODN, CLIP3, SLF2, WTIP, HLA-L, ARIH1, INSYN2A, SHPRH, CRTC3, SHROOM4, MLYCD, ASH1L,
SMARCA2, ABCA5, DDX17, CHST12, APOL4, GPRIN3, AC092881.1, NKTR, REL, ACAP1, AC009060.1, ZC3H6, ZNF345, RP11-504P24.3, MXRA5, PRDM5, NHLRC2, ELMO1, GTF2IRD2B, SLIT2, GOLGA2P5, CREBBP, RP11-226E21.4, RP11-308D16.2, FAM153A
